Cerebroretinal microangiopathy with calcifications and cysts
Homo sapiens, Harmonizome dataset ClinVar Gene-Phenotype Associations

Coats plus syndrome is a pleiotropic multisystem disorder characterized by retinal telangiectasia and exudates, intracranial calcification with leukoencephalopathy and brain cysts, osteopenia with predisposition to fractures, bone marrow suppression, gastrointestinal bleeding and portal hypertension. It is transmitted as an autosomal recessive disease. (Orphanet Rare Disease Ontology, Orphanet_313838)

Link: http://www.omim.org/entry/612199
Set type: phenotype
Association: gene-phenotype associations by crowd-sourced curation
Measurement: genetic association by literature curation

Genes (1):
CTC1
